Organism: Homo sapiens
Source: Harmonizome dataset NURSA Protein Complexes
Set type: protein complex
Association: protein-protein complex associations by identification of protein in complex recovered using IP-MS
Measurement: protein complex by immuno-precipitation followed by mass spectrometry

Genes (71):
CDC23 TUBB4B RFC5 TUBB EEF1A1 HDAC1 DOCK7 POLDIP3 PCBP2 GTF2I RPL11 HSP90AB1 POLD3 DCD POLD2 DSP NUCLEOLIN HSPA1A RPLP2 CDC16 RFC4 RPLP0 PLOD3 ACTB DNM2
RUVBL2 ANAPC7 NOLC1 DDX5 AHNAK SNRPD3 CDC27 DDX17 EIF4A1 NPM1 TOP2B PAK6 HSPA5 TUBB2B LMNA DDX19B HNRNPU EIF4A3 GOLGA1 NUMA1 NACC1 TUBA1C ZBED1 DOCK8 ACTL6A
SF3B1 HSPA8 PRDX2 RPL12 RFC2 TUBB3 PCBP1 HNRNPK LYZ MATR3 H2BC3 HSPB1 RPS4X RUVBL1 ANAPC5 MSH2 PTBP3 MKI67 SAR1B FANCM TOP2A

Gene set: BL2298 (DDX19B)
